ShK
Caenorhabditis elegans, WormEnrichr library Pfam Domains 2019

Set type: genes whose proteins contain a domain or belong to a family

Genes (16):
- mlt-7 (Peroxidase mlt-7 light chain)
- nas-10 (Zinc metalloproteinase nas-10)
- nas-11 (Zinc metalloproteinase nas-11)
- nas-12 (Zinc metalloproteinase nas-12)
- nas-13 (Zinc metalloproteinase nas-13)
- nas-14 (Zinc metalloproteinase nas-14)
- nas-15 (Zinc metalloproteinase nas-15)
- nas-32 (Zinc metalloproteinase nas-32)
- nas-6 (Metalloendopeptidase;Zinc metalloproteinase nas-6)
- nas-7 (Zinc metalloproteinase nas-7)
- nas-8 (Zinc metalloproteinase nas-8)
- nas-9 (Zinc metalloproteinase nas-9)
- skpo-1 (Peroxidase skpo-1)
- suro-1 (Putative carboxypeptidase suro-1)
- tyr-1 (Putative tyrosinase-like protein tyr-1)
- tyr-3 (Putative tyrosinase-like protein tyr-3)
